Disease: autosomal dominant nonsyndromic deafness 7
Species: Xenopus laevis
Database: Alliance of Genome Resources disease annotations
Description: An autosomal dominant nonsyndromic deafness that is characterized by progressive high-tone hearing loss and has material basis in variation in the chromosome region 1q21-q23.
Identifier: DOID:0110591
Synonyms: autosomal dominant deafness 7; AUTOSOMAL DOMINANT NONSYNDROMIC HEARING LOSS 7; DFNA7; LMX1A-RELATED CONDITION; LMX1A-RELATED DISORDERS
Parent terms: is a autosomal dominant nonsyndromic deafness
Evidence codes: IEA electronic annotation

Associated genes (2):
- lmx1a.L (LIM homeobox transcription factor 1 alpha L homeolog): implicated via orthology, IEA based on LMX1A (Hsa)
- lmx1a.S (LIM homeobox transcription factor 1 alpha S homeolog): implicated via orthology, IEA based on LMX1A (Hsa)
